microRNA set: NONHSAG011576
Species: Homo sapiens
Database: miEAA, NPInter precursor

microRNAs (1):
hsa-mir-29c
